4-hydroxy-3-methylbut-2-enyl diphosphate reductase activity
Pseudomonas aeruginosa PAO1, Gene Ontology annotations

Catalyzes the conversion of (2E)-4-hydroxy-3-methylbut-2-enyl diphosphate + 2 H+ + 2 reduced [2Fe-2S]-[ferredoxin] to isopentenyl diphosphate (IPP) and dimethylallyl diphosphate (DMAPP) releasing H2O + 2 oxidized [2Fe-2S]-[ferredoxin]. Note that (E)-4-hydroxy-3-methylbut-2-en-1-yl diphosphate is an alternative name for 1-hydroxy-2-methyl-2-(E)-butenyl 4-diphosphate.

Identifier: GO:0051745
Synonyms: 4-hydroxy-3-methylbut-2-en-1-yl diphosphate reductase activity; isopentenyl-diphosphate:NAD(P)+ oxidoreductase activity
Parent terms: is a oxidoreductase activity, acting on CH or CH2 groups, with an iron-sulfur protein as acceptor
Aspect: molecular function
Evidence codes: IBA biological aspect of ancestor; IEA electronic annotation

Genes annotated directly (1):
- lytB (4-hydroxy-3-methylbut-2-enyl diphosphate reductase): enables, IEA; IBA
